# PMC9730246-Table 2.xlsx-Hub genes-LD Val Down

Organism: Homo sapiens
Source: Enrichr library Rummagene signatures
Set type: gene sets mined from supplementary tables of open-access papers
Resource: https://rummagene.com/

Labelled down (31):
ASPM, CCNB1, CDC20, CDC45, CDCA5, CENPA, CENPF, CEP55, CHAF1A, ERCC6L, ESPL1, FBXO5, GINS1, HELLS, KIF14, KIF15, KIF20A, KIF4A, KIF4B, MCM10, MCM4, NCAPG, NCAPH, ORC1, PLK4,
POLA1, RAD51AP1, RFC3, SMC4, TOP2A, UHRF1

Study: PMC9730246
